protein O-linked glycosylation via N-acetylgalactosamine
Macaca mulatta, Gene Ontology annotations

A glycoprotein biosynthetic process starting with the covalent linkage of an N-acetyl-galactosamine via an alpha-glycosidic bond to the oxygen atom of a serine or threonine side chain in a protein, which can be further elongated with the sequential addition of sugar units resulting in the formation of a protein O-linked glycan.

Identifier: GO:0016266
Synonyms: core O-glycan biosynthetic process; O-glycan processing; protein O-linked glycosylation via N-acetyl-galactosamine
Parent terms: is a protein O-linked glycosylation
Aspect: biological process
Evidence codes: IBA biological aspect of ancestor; IEA electronic annotation

Genes annotated directly (1):
- POMGNT1 (protein O-linked mannose N-acetylglucosaminyltransferase 1 (beta 1,2-)): involved in, IBA; IEA

Genes annotated directly: involved in, IEA (21):
- GALNT1 (polypeptide N-acetylgalactosaminyltransferase 1)
- GALNT10 (polypeptide N-acetylgalactosaminyltransferase 10)
- GALNT11 (polypeptide N-acetylgalactosaminyltransferase 11)
- GALNT12 (polypeptide N-acetylgalactosaminyltransferase 12)
- GALNT13 (polypeptide N-acetylgalactosaminyltransferase 13)
- GALNT14 (polypeptide N-acetylgalactosaminyltransferase 14)
- GALNT15 (polypeptide N-acetylgalactosaminyltransferase 15)
- GALNT16 (polypeptide N-acetylgalactosaminyltransferase 16)
- GALNT17 (polypeptide N-acetylgalactosaminyltransferase 17)
- GALNT18 (polypeptide N-acetylgalactosaminyltransferase 18)
- GALNT2 (polypeptide N-acetylgalactosaminyltransferase 2)
- GALNT3 (polypeptide N-acetylgalactosaminyltransferase 3)
- GALNT4 (polypeptide N-acetylgalactosaminyltransferase 4)
- GALNT5 (polypeptide N-acetylgalactosaminyltransferase 5)
- GALNT6 (polypeptide N-acetylgalactosaminyltransferase 6)
- GALNT7 (polypeptide N-acetylgalactosaminyltransferase 7)
- GALNT9 (polypeptide N-acetylgalactosaminyltransferase 9)
- GALNTL6 (polypeptide N-acetylgalactosaminyltransferase like 6)
- GCNT1 (glucosaminyl (N-acetyl) transferase 1)
- NDUFA9 (NADH:ubiquinone oxidoreductase subunit A9)
- XXYLT1 (xyloside xylosyltransferase 1)
